CCDC106 (Homo sapiens): relations recorded in curated interaction databases

CCDC106 interacts with ABT1 (BioGRID) [PMID 33961781]; ADARB1 (BioGRID) [PMID 33961781]; APP (BioGRID) [PMID 21832049]; ARMC8 (BioGRID) [PMID 33961781]; ATF4 (IntAct/BioGRID/HPRD) [PMID 16169070, 25416956, 29892012, 31515488, 32296183]; BRD2 (BioGRID) [PMID 36736316]; CACNA1S (IntAct/BioGRID) [PMID 32296183]; CAMK1 (IntAct/BioGRID) [PMID 26186194, 28514442, 33961781]; CCDC140 (BioGRID) [PMID 33961781]; CEBPG (BioGRID) [PMID 33961781]; CEP19 (IntAct/BioGRID) [PMID 32296183]; COPS6 (IntAct/BioGRID/HPRD) [PMID 16169070]; CRMP1 (IntAct/BioGRID/HPRD) [PMID 16169070]; CSNK2A1 (IntAct/BioGRID) [PMID 32707033]; CSNK2A2 (IntAct/BioGRID) [PMID 32707033]; CSNK2B (BioGRID) [PMID 30885251, 33961781]; EEF1G (IntAct/BioGRID/HPRD) [PMID 16169070]; EIF1AD (IntAct/BioGRID) [PMID 32296183]; ERBIN (BioGRID) [PMID 33961781]; ERG28 (IntAct/BioGRID/HPRD) [PMID 16169070]; ESR2 (IntAct) [PMID 21182203]; FAM9B (IntAct/BioGRID) [PMID 25416956, 31515488, 32296183]; FGFBP1 (BioGRID) [PMID 33961781]; FMR1 (IntAct) [PMID 31413325]; GID4 (BioGRID) [PMID 33961781].
CCDC106 interacts with HDLBP (BioGRID) [PMID 36244648]; KAT5 (IntAct/BioGRID/HPRD) [PMID 16169070]; KBTBD7 (IntAct/BioGRID) [PMID 32296183]; L3MBTL2 (IntAct/BioGRID) [PMID 32296183]; LRIF1 (BioGRID/HPRD) [PMID 16169070]; MAGEA10 (IntAct/BioGRID) [PMID 26186194, 28514442, 33961781]; MAGEA11 (IntAct/BioGRID) [PMID 32296183]; MAGOHB (IntAct/BioGRID) [PMID 32296183]; NAA10 (IntAct/BioGRID) [PMID 32296183]; NEFM (IntAct/BioGRID) [PMID 26186194, 28514442, 33961781]; NKAPD1 (IntAct/BioGRID) [PMID 32296183]; NUTF2 (IntAct/BioGRID) [PMID 32296183]; PCNA (IntAct) [PMID 26030842]; POMT2 (BioGRID) [PMID 33961781]; PRPF31 (IntAct/BioGRID) [PMID 32296183]; PTBP2 (IntAct) [PMID 31515488]; RAF1 (BioGRID) [PMID 36244648]; RANBP10 (BioGRID) [PMID 33961781]; RBM48 (IntAct/BioGRID/HPRD) [PMID 16169070]; RCOR3 (IntAct/BioGRID) [PMID 32296183]; REXO4 (BioGRID) [PMID 33961781]; RIF1 (IntAct) [PMID 16169070]; RPL13A (BioGRID) [PMID 33961781]; RPL26L1 (BioGRID) [PMID 33961781]; RPL28 (BioGRID) [PMID 33961781].
CCDC106 interacts with RPL36 (BioGRID) [PMID 33961781]; S100A2 (BioGRID) [PMID 33961781]; S100B (BioGRID) [PMID 33961781]; SDCBP (IntAct/BioGRID) [PMID 32296183]; SETDB1 (IntAct/BioGRID/HPRD) [PMID 16169070]; TERF2 (IntAct/BioGRID) [PMID 26186194, 28514442, 33961781]; TERF2IP (IntAct/BioGRID) [PMID 26186194, 28514442, 33961781]; TP53 (IntAct/BioGRID/HPRD) [PMID 16169070, 20159018, 30885251]; UBE2O (BioGRID) [PMID 34921745]; UTP14A (IntAct/BioGRID/HPRD) [PMID 16169070]; ZBTB47 (BioGRID) [PMID 33961781].